GO term: mitochondrial small ribosomal subunit
Species: Arabidopsis thaliana
Database: Gene Ontology annotations
Description: The smaller of the two subunits of a mitochondrial ribosome.
Identifier: GO:0005763
Synonyms: mitochondrial ribosomal small subunit complex; mitochondrial ribosomal SSU complex
Parent terms: is a organellar small ribosomal subunit; is a mitochondrial protein-containing complex; part of mitochondrial ribosome
Aspect: cellular component
Evidence codes: IBA biological aspect of ancestor; IDA direct assay; IEA electronic annotation; ISS sequence or structural similarity; TAS traceable author statement

Genes annotated directly (5):
- AT1G77750 (Ribosomal protein S13/S18 family): part of, TAS PMID:11971146
- AT2G07696 (Ribosomal protein S7p/S5e family protein): part of, IEA
- RPS10 (ribosomal protein S10): part of, ISS PMID:7589523
- RPS19 (ribosomal protein S19): part of, IDA PMID:8641279; IBA
- RPS2: part of, IBA; ISS PMID:12369627

Genes annotated directly: part of, IBA (5):
AT4G21460, EMB3113, rps18, rps19, rps2
